# NFATC1

Organism: Homo sapiens
Source: miEAA, TransmiR Transcription factors precursor

microRNAs (230):
hsa-mir-1292, hsa-mir-5687, hsa-mir-126, hsa-mir-761, hsa-mir-6770-1, hsa-mir-548ac, hsa-mir-4263, hsa-mir-1307, hsa-mir-642a, hsa-mir-3652, hsa-mir-2110, hsa-mir-1255a, hsa-mir-770, hsa-mir-2467, hsa-mir-6861, hsa-mir-3615, hsa-mir-324, hsa-mir-1225, hsa-mir-4539, hsa-mir-4519, hsa-mir-3651, hsa-mir-4782, hsa-mir-6769a, hsa-mir-4771-2, hsa-mir-6827,
hsa-mir-3913-1, hsa-mir-4315-1, hsa-mir-181b-1, hsa-mir-544b, hsa-mir-6840, hsa-mir-4644, hsa-mir-1304, hsa-mir-623, hsa-mir-5695, hsa-mir-4683, hsa-mir-3180-2, hsa-mir-4706, hsa-mir-4308, hsa-mir-762, hsa-mir-6766, hsa-mir-21, hsa-mir-8066, hsa-mir-940, hsa-mir-6824, hsa-mir-6783, hsa-mir-4757, hsa-mir-1469, hsa-mir-6077, hsa-mir-3175, hsa-mir-3913-2,
hsa-mir-4441, hsa-mir-4522, hsa-mir-4669, hsa-mir-6090, hsa-mir-6749, hsa-mir-6515, hsa-mir-1271, hsa-mir-7111, hsa-mir-4720, hsa-mir-611, hsa-mir-7705, hsa-mir-3180-4, hsa-mir-4523, hsa-mir-3064, hsa-mir-6125, hsa-mir-1291, hsa-mir-1343, hsa-mir-6848, hsa-mir-1262, hsa-mir-6805, hsa-mir-1278, hsa-mir-4666a, hsa-mir-4774, hsa-mir-612, hsa-mir-3193,
hsa-mir-4633, hsa-mir-6746, hsa-mir-6835, hsa-mir-3153, hsa-mir-10393, hsa-mir-6770-3, hsa-mir-4485, hsa-mir-4506, hsa-mir-4315-2, hsa-mir-628, hsa-mir-4493, hsa-mir-6856, hsa-mir-198, hsa-mir-3138, hsa-mir-3183, hsa-mir-6748, hsa-mir-6773, hsa-mir-3180-3, hsa-mir-5047, hsa-mir-6895, hsa-mir-12136, hsa-mir-95, hsa-mir-6894, hsa-mir-554, hsa-mir-1288,
hsa-mir-3184, hsa-mir-3136, hsa-mir-629, hsa-mir-659, hsa-mir-6866, hsa-mir-1843, hsa-mir-3146, hsa-mir-589, hsa-mir-6775, hsa-mir-658, hsa-mir-7110, hsa-mir-6755, hsa-mir-3614, hsa-mir-4655, hsa-mir-4803, hsa-mir-1245a, hsa-mir-3675, hsa-mir-6820, hsa-mir-4751, hsa-mir-181b-2, hsa-mir-616, hsa-mir-1248, hsa-mir-2116, hsa-mir-6862-2, hsa-mir-3944,
hsa-mir-3680-2, hsa-mir-6862-1, hsa-mir-4512, hsa-mir-4422, hsa-mir-9-1, hsa-let-7i, hsa-mir-181a-1, hsa-mir-1287, hsa-mir-632, hsa-mir-6514, hsa-mir-4295, hsa-mir-5194, hsa-mir-103a-1, hsa-mir-581, hsa-mir-636, hsa-mir-6529, hsa-mir-8071-1, hsa-mir-6868, hsa-mir-6501, hsa-mir-6801, hsa-mir-6511b-1, hsa-mir-10392, hsa-mir-191, hsa-mir-5696, hsa-mir-555,
hsa-mir-3198-2, hsa-mir-10399, hsa-mir-374b, hsa-mir-3143, hsa-mir-4442, hsa-mir-6779, hsa-mir-6807, hsa-mir-497, hsa-mir-6817, hsa-mir-4804, hsa-mir-8072, hsa-mir-4795, hsa-mir-3662, hsa-mir-4440, hsa-mir-4646, hsa-mir-3180-1, hsa-mir-1908, hsa-mir-6870, hsa-mir-1244-1, hsa-mir-10397, hsa-mir-1245b, hsa-mir-4534, hsa-mir-1914, hsa-mir-12119, hsa-mir-4507,
hsa-mir-1537, hsa-mir-6728, hsa-mir-6837, hsa-mir-6843, hsa-mir-6855, hsa-mir-1306, hsa-mir-5001, hsa-mir-7112, hsa-mir-22, hsa-mir-8075, hsa-mir-5697, hsa-mir-6806, hsa-mir-4639, hsa-mir-6762, hsa-mir-320a, hsa-mir-6844, hsa-mir-6812, hsa-mir-6750, hsa-mir-6826, hsa-mir-423, hsa-mir-6751, hsa-mir-5188, hsa-mir-3180-5, hsa-mir-937, hsa-mir-6780b,
hsa-mir-4538, hsa-mir-3177, hsa-mir-3661, hsa-mir-3178, hsa-mir-6511a-1, hsa-mir-4511, hsa-mir-125a, hsa-mir-933, hsa-mir-553, hsa-mir-571, hsa-mir-3909, hsa-mir-181a-2, hsa-mir-6743, hsa-mir-3677, hsa-mir-3189, hsa-mir-195, hsa-mir-425, hsa-mir-3912, hsa-mir-4537, hsa-mir-647, hsa-mir-6753, hsa-mir-4657, hsa-mir-4690, hsa-mir-3618, hsa-mir-4651,
hsa-mir-4514, hsa-mir-1539, hsa-mir-6886, hsa-mir-1289-1, hsa-mir-5087
